tubulin complex
Saccharomyces cerevisiae S288C, Gene Ontology annotations

A heterodimer of tubulins alpha and beta that constitutes the protomer for microtubule assembly.

Identifier: GO:0045298
Parent terms: is a protein-containing complex; part of cytoskeleton
Aspect: cellular component
Evidence codes: IDA direct assay; IEA electronic annotation; IGI genetic interaction; IPI physical interaction

Genes annotated directly (3):
- TUB2 (beta-tubulin): part of, IPI PMID:28652389; IDA PMID:9488492; IPI with TUB1 PMID:9488492
- TUB3 (alpha-tubulin TUB3): part of, IGI with TUB1 PMID:3540600; IEA
- TUB1 (alpha-tubulin TUB1): part of, IPI PMID:28652389; IDA PMID:9488492; IPI with TUB2 PMID:9488492; IEA
